Organism: Homo sapiens
Source: Enrichr library Rummagene signatures
Set type: gene sets mined from supplementary tables of open-access papers
Resource: https://rummagene.com/

Labelled up (1875):
WBP1L, TOGARAM1, SH3BGRL, MARF1, AGBL3, ARHGEF6, CCDC85A, AMY2B, CLASP2, BMPR1B, EEF1A2, SAMD5, ZBTB41, MSI2, RAB6B, ATAT1, DLX1, PNISR, ARID4B, DIP2C, CNTN5, WDR47, LNPEP, MEIS3P1, MORN4,
SOX4, ZNF618, UNC13C, KIDINS220, CLIP1, PAX6, SIX3, CHL1, HECTD4, AKT1, KCNAB3, PANK3, SMPD3, RBM4B, EBF1, SLC4A10, TOX3, FYTTD1, GP1BB, RAB14, CFAP36, LMO3, ZKSCAN2, CSRNP2, DCAF5,
DENND11, TSPOAP1, DPY19L2P1, CRB1, TET2, CHN2, WLS, PDE4DIP, POU6F1, PAM, SRRM3, NELL1, SLC1A2, DKK2, GRIP1, SNX13, SANBR, CACNB3, H2BC5, SYP, DSCAML1, SRCIN1, RARB, RNF180, ENPP2,
KIF27, EPHA5, TEX29, YIPF7, DNER, GRK4, DTX4, CCDC3, GLRB, GRM7, DNAJC1, LRP12, PHACTR1, GPR161, FAM217B, MEAF6, ARHGAP5, F5, RORB, TMEM232, WDR13, RAB22A, CDH8, EBF4, TBCK,
SORCS3, RABL2A, MACO1, NARF, PRDM8, SESTD1, ADRA1A, TACC1, ZBTB46, TRPS1, IFT81, GAD2, KIAA1328, PIK3R1, RGS2, KIF21A, ST6GALNAC5, DPYSL5, SESN1, CNTN3, CCDC167, ANKMY1, LRRC37A3, RADX, APOLD1,
EZH2, TMEM59L, RASSF2, PCSK1, DAZAP2, KIF26B, DAAM1, VIPAS39, SLC9A9, EPM2AIP1, TRIM24, PARP11, OSCP1, PALM, KCNH8, PRRC2B, MAPK10, DENND5B, RUNX1T1, PLXNA4, CKB, ADAMTS9, NLGN1, AGPAT4, MAGED1,
IER5L, TMPRSS11D, KCNH7, ZNF800, NOTCH1, TAGLN3, KALRN, KCTD1, KCNK2, ADGRG1, LFNG, PRKACB, PCNX4, MECOM, NNAT, REM2, LIN7A, PLA2G6, RALYL, PEG10, CNTN2, DPY19L2P2, ELMO2, SAMTOR, SRGAP1,
RALGAPA1, SERAC1, ARNT2, ANKRD6, HES5, MINDY3, KCNH5, CDO1, CPEB3, EBF3, CBFA2T2, RAB8B, DOC2B, LRRC4B, RASA2, ZNF703, MAPK4, BMERB1, KIFAP3, ZCCHC14, DYNLRB2, CTIF, ZFAND3, SYT17, TOX,
CPE, C2CD5, DLK1, CNR1, ZNF718, SIPA1L2, TMEM121B, PI4KA, PLCXD3, SMARCD3, ORC4, SERINC1, KCNRG, NACAD, MBD5, PCDH7, TUBB3, USP3, BTBD9, RFLNA, AHCYL2, PPM1K, HERC1, TPTE2, ZFPM2,
CBFA2T3, SNRK, ZCCHC18, QKI, ARMC2, BAHCC1, CHGB, ATP6V0E2, DOCK7, KLF12, GAS7, MBNL2, TECPR1, SYBU, FBXL16, ZBED6, ELAPOR1, INVS, PPP1R1A, LRFN5, TTC7B, MLLT3, TSHZ1, FAXC, ERBIN,
GRK5, MAP2, CEP97, VPS39, MTMR4, EFS, RFK, HECW2, DYRK3, PALLD, WNT2B, TMEM47, CLIP4, FAM110B, CCNH, TNKS, HERC3, JAKMIP2, ALDH5A1, ARIH1, RNF144A, PARP6, NEUROG1, LDB1, RAB30,
OTX1, RIOK3, RUNDC3B, FLRT1, PCDHA6, SLC17A6, SRSF12, AMY1B, FCHSD2, FBXL3, RUNDC3A, SYCP2, ARX, APC2, ZBTB6, POU3F3, PHF2, RGS20, PPM1D, EMID1, CAMK2D, KLHL28, NRXN1, DENND6B, SPEN,
PTPRO, SCOC, ATG2B, ERBB4, CDKL1, TP53I11, NTN4, NUBPL, VEZF1, FAM151B, GRIA2, GPRIN1, THBS3, SLC3A1, FZD8, CTTNBP2NL, ZBTB18, TOM1L2, LY6H, PRMT2, NKAIN4, LRRC37A, SLC25A51, DCAF10, TLE4,
ZNF117, ANKRD26, DMTN, TTBK1, DUSP4, RC3H2, KBTBD11, EDEM3, ZBTB10, KLHL29, GDI1, CASD1, ELAPOR2, NSD3, CFAP299, TSTD2, SSH2, EML5, SEPTIN11, CROT, PRSS23, EPB41L1, TMEM35A, MGAT4A, LRP3,
IPO9, CLVS2, SLC10A7, HES6, SPATA7, RUSC2, GADD45G, ATP11B, CNTFR, NRG3, RASA1, COMMD3-BMI1, GUCY1A2, CACFD1, FOXP2, CYTH2, HBE1, MACROH2A1, SGIP1, CNPY1, TRIM8, ZNF490, VWC2, CAPN2, CCDC88A,
FBXO32, PCDHGA12, NELL2, NEK10, JAK2, MYT1L, ZNF583, ZNF136, PELI2, KANSL1L, CCDC50, LRRN3, AFDN, CORO2B, ST18, FHIP2B, CLCN3, CHD3, VPS45, NR2F2, YIPF4, ECEL1, ASH1L, FAM228B, SNAP25,
LMO1, CELF5, PCM1, JUNB, ZNF608, ZNF318, SIK2, ARL3, FOXK1, TTC28, SNX4, KIAA0513, BCLAF3, GIPR, RFX2, NRP1, KIAA1549L, TAOK3, CEP290, SYNE1, ARMH4, CILK1, MYH7, TTLL1, AASDHPPT,
ZNF606, MCTP1, FBXL20, ZC3H6, PAG1, ARHGEF12, SLIT2, VPS16, GUCY1A1, PTMS, ATP9A, CNGB1, FGF14, ZMAT1, GRM3, PCSK1N, MAPK8IP2, ATOSB, CRTC3, TMPRSS11A, SDK2, TPTE, LANCL2, ZNF711, IGFBP5,
RAB9B, PRH2, NCAM2, CDKN1B, KIAA0408, PBRM1, POU2F2, YAE1, TNFRSF19, SPAG16, TTLL9, RGMB, DICER1, THSD7A, CASK, MAP6, SMIM14, CDKN2D, NSMAF, MIB1, TMX4, ENPEP, SGCZ, EPC1, KLHL35,
CCDC191, FUT9, PBX4, DNAJB1, SLC16A14, APBA2, UBE2E3, CCDC82, DOK6, KMT2C, KLHL5, SLC45A2, KATNAL1, AK9, SOAT1, MYO16, POGZ, GPR162, EML1, NCAN, BTN2A3P, BRINP2, COL24A1, ATP2B4, MEX3A,
DGKI, PIK3CA, LRRTM4, PRKD1, GTF2A1L, IER5, FIGN, XRRA1, SLC25A12, LRRC27, PURG, PTEN, YAF2, SOX3, GRM5, ZFHX4, INAFM1, SH3PXD2A, REV3L, IL6ST, DCTN4, RTN1, CNTN6, STAM2, RNF146,
TLCD3B, CNTNAP5, FAM227B, TRIM67, ZNF436, RNF130, DLG2, PTPRD, PRSS27, FOS, MARCKS, DISP3, LHX9, ATXN1, FHOD3, SCN3B, AMY1A, FAM228A, KLHL9, ZFTA, DYNC1I2, USP33, BASP1, XKR7, UCN,
ANTXR1, TUBGCP4, ACYP2, MTFR1L, PCDH17, ZBED4, CELF2, STAU2, SEMA3C, PRKCE, CAMK2A, ASXL1, PAK5, ADARB2, VEZT, TENM4, AMER2, PRKACA, RAB3A, DIO2, NKAIN2, GSDME, CSMD3, NOL4L, LHX2,
NBAS, H2BC18, ZNF446, KDM5B, EFNB3, ANKAR, ELFN1, APBB1, AGO3, TNRC6C, VPS13C, PSD2, HPCAL4, SLC6A7, ADAM23, BRD1, CSNK1E, PLCL1, PBX3, PCMTD1, DYNC2LI1, PPM1L, SHC2, SVOP, CCSER1,
GNG2, ARMCX3, KIF5B, EYA4, ATF6, PTPRN2, FAM227A, VPS54, SPSB3, TENM2, MTMR6, FANK1, CCNT2, MGAT3, SH3RF1, PIK3R3, TSPAN5, ZNF407, SCUBE1, TPPP, MYO5A, AVIL, ASTN1, PCDHA8, TGFBR1,
CSGALNACT2, BAIAP2, GAP43, KIF21B, AUTS2, STK39, ZSWIM6, FUT8, PCDHA9, PLEKHM3, DLGAP4, NFASC, AK8, NDFIP1, MOXD1, SLC4A4, DNAJC12, VANGL2, SLC25A53, ADGRB3, NUMA1, ISLR2, MECP2, RAPH1, KIAA0232,
LRRC49, PPP3CC, PRB3, TMEFF2, ELAVL4, FYN, PID1, SIM1, PNMA8A, RGL1, RIN2, GAB4, SIRT2, NPM2, PTCH1, WIZ, CLASP1, LHFPL6, DTX1, GALNT16, CCNI, GPR137C, ESRRG, GRIA3, CUL9,
PLAGL1, ZNF32, APC, ZFHX3, TMSB15A, TBC1D12, PCDHGA10, LUC7L3, MEIS3P2, NEDD4L, NIN, FMN2, MAMLD1, RIMBP2, TTLL11, ARHGAP32, ZNF726, ZNF728, IPMK, FRMPD3, DCLK1, WDR31, PLPPR1, PABIR3, DYRK1A,
TTC33, DACH1, CAMTA1, TULP4, PAIP1, ASCL1, COLQ, ARFGAP3, SDK1, FRY, LHX1, KIF5C, GPCPD1, RPS6KA5, ZFHX2, ADAMTS6, BLTP1, FOXG1, ILDR2, DNHD1, PPM1E, TRIO, ATRNL1, KLHL20, TMOD2,
ASAP2, ZNF516, TUBA1A, CLK1, KIF1B, SEC31B, FBXL7, HSF2, OR2H2, SCML4, PCBP4, CXXC4, WNT5B, LGR5, ZNF708, HYDIN, RAPGEF2, RPAIN, HIVEP3, ATL1, DPF3, PRB4, PRKAR1A, RASA4B, AKR1C3,
CADM4, MTUS2, MARCHF1, ADGRA1, FAM53B, CRYZL1, KCNB2, SOX21, GPR85, PHTF2, NSF, PCDHA7, FAM120B, DNAI1, HIPK3, RFX4, CDH2, GABRG2, RRAGB, SMAP2, HP1BP3, STAG3, PRDM11, MAGED2, CSAD,
PLEKHG1, ABI2, GKAP1, RNF157, SETBP1, RUFY3, DLL1, FBXL17, NOVA1, ATCAY, DOCK11, TMEM106C, LRP1B, SMARCC2, DUSP10, SST, DISP1, CYFIP2, KHDRBS3, TAFA1, ID4, NCKAP5, GAD1, ANKFN1, RGMA,
XRN1, ABCA1, KCNQ3, SWT1, EVL, CNRIP1, PLXNA3, ZNF595, ISL1, AKAP6, ICA1L, EPHB2, CRB2, TCTN1, BEGAIN, HIP1R, PCDH19, NCOA1, PARD3B, RAI1, CNKSR2, IFT88, CREBRF, GALNTL6, CAMK2N2,
SP8, KLHDC10, CGGBP1, VEPH1, GRIK2, NRSN1, ZSCAN18, RTN4RL1, SLC8A1, PRH1, MACROD2, AMY1C, ELP4, NOVA2, TAFA2, SMIM18, DISP2, PDE10A, ANK3, SMARCA2, ATE1, SLC6A1, WASF3, ZHX3, SENP7,
GLCCI1, FBXO11, SLC25A52, SPIRE1, EFCAB7, CEP112, FOCAD, NYAP2, TTC9B, SGCE, SLC16A9, SPAG6, ARL4D, TRIQK, NEDD4, CDK17, PDE1C, KMT5B, CLVS1, FGF13, SLC8A3, TMTC2, CNTN4, BCL2L2, SMDT1,
CELF4, AKAP9, MTSS1, MON2, ELOVL2, JAG1, APLP1, KMT2E, SCN2A, KCNB1, PDLIM3, TMEM178B, ZNF438, KDM3A, CEP170, RSPH3, SMIM8, ING4, PDIK1L, TMEM255A, XPA, CUEDC1, NAALADL2, POLK, ARPP21,
HS6ST2, MYT1, LAMA4, ZKSCAN1, MAP2K4, EPHA4, KCND3, ZNF148, HCN3, SCYL2, LRRC37B, TP53BP1, DLX5, NSG2, H6PD, SYT16, DOCK10, RNF103-CHMP3, TUT4, NME7, SRGAP3, TOP2B, GNAZ, KAT6B, NEK7,
TRIM9, MTTP, PDZRN4, BBIP1, NTN1, C1QTNF7, INSM1, ANKRD46, CACNA1E, AHI1, ARHGEF9, CHMP3, TET3, USP20, GRIA1, FAM219B, HDAC9, CYTH1, PLPPR2, BRD10, CRACD, NRXN3, MAPKBP1, CCDC184, CACNG2,
BTG2, CREB5, CAMK2N1, NR2F1, VAX1, LRP2, PDGFC, TSPAN18, MDGA1, RC3H1, FMR1, MUC20, MAPT, FGF9, SOX6, TXNDC16, ABCC9, SLC6A16, MATCAP1, MXI1, PODXL2, BMI1, BICC1, ATP8A1, RING1,
LCORL, AFF4, PARP16, HECA, NETO2, ALK, THRA, BTN2A1, SHROOM3, CA2, FIGNL2, ATF2, SCRT1, KCNK10, ZNF536, LMF1, KLHL24, RAB24, SOX5, SLCO1B3, EFNB1, OLFM3, BAZ2B, ZNF521, CERS6,
PHF20L1, STMN4, IGSF11, NF1, PACS2, ARID2, CDH10, PDE1A, ZNF382, ARRDC4, UBE2QL1, ADGRL2, IP6K2, NOL4, ZDHHC15, GLIS3, RNF103, GPR137B, STXBP5, HYCC2, MAPRE2, GOLGA7, CCDC146, LETM2, PCDH15,
PAFAH1B1, LSAMP, RTL6, RNF150, UBC, HCFC2, NFIL3, PHC2, SLC30A4, CADM1, ATXN7L3B, IGF2BP2, DENND2A, RGS12, SH2D3C, AFF3, GUK1, PLCH1, CLGN, KIAA1958, FMNL2, MTMR3, GLI3, MAML3, PPP1R12B,
GSX2, GSTM3, FBXL13, FOXN4, NALCN, RCOR3, PNMA2, SLITRK2, PAK3, ADAM20, NCOA5, AGBL4, ZNF880, MYO9A, PRB1, PPP2R3A, GABRB2, CCDC196, CDH12, TTLL3, PNRC1, FBXL14, ULK2, CELSR2, LYG1,
KAT2B, DCLK2, FHL1, EPHA7, ATF7IP, LNPK, IDH2, USP11, SERTAD2, ATOSA, KLHL41, LAG3, USP40, PTX3, PPP4R1, OAF, ZNF821, SDCCAG8, LINGO2, DAB1, INSYN2B, LDLRAD4, ASRGL1, ACKR3, KCNIP4,
POU6F2, ST7, RB1, CYP46A1, NRIP1, EPHA3, AIM2, ARHGAP33, MXD4, NAV3, DNAI4, SEMA5B, TPTEP2-CSNK1E, NEFM, BOC, MMP16, SAMD14, FBRS, N4BP2L2, SEPTIN3, BTBD8, DYNC1LI2, SPSB4, CALCOCO1, CELF3,
SYT13, SYNRG, ARHGAP21, MEIS2, PHYHIPL, ADGRV1, SLITRK1, RSBN1, YPEL1, CCDC7, RNF19A, ROBO1, DNAH10, ZSWIM5, TMEM175, RNF169, DIP2A, GAB2, RHOB, SMURF2, USP30, INTS6L, HECTD2, MKRN3, CRIP2,
ZNF292, EGLN1, ZNF248, SHTN1, PLCE1, PRMT8, PPP3CB, AKR1C4, CLSTN2, ENO2, NRXN2, CTNNA2, XKR4, PCDHGC5, TRIM2, SRRM4, MLLT11, RAB27B, CACNA1D, HSPA12A, AP1M1, HES1, RAI2, CHKB, POU3F4,
OTP, TNFAIP1, KCTD18, CPB2, HIPK2, LRRC7, FZD3, SLC32A1, NR2E1, SLITRK6, RASA4, CPEB4, AXDND1, MASP1, DNAJB2, RICTOR, SH2D4B, STXBP1, MAP3K2, CBX8, PLEKHO1, LIX1L, FEZ1, CSRNP3, COMMD6,
BLZF1, CDK19, RABL2B, CNTNAP4, MEIS1, NTRK2, PLXNC1, TRAFD1, TTC3, TRAPPC9, PLXNA2, SCG2, TRDMT1, ZNF124, TAOK1, MSI1, NUDT3, SGCD, MANEAL, CPLX2, FAM117B, PPIP5K2, OSBPL6, ELAVL3, FOXP4,
THSD4, DENND1B, ZFAND5, THAP12, PROX1, ATAD2B, TBC1D19, BCL7A, DCC, TNRC18, PREPL, SNTG1, PNMA1, KCNIP1, FAM110A, ST8SIA4, CNOT6L, CFAP54, CACNG7, KY, MBIP, CAB39L, MACROH2A2, KLHDC8A, ABCA3,
BTG1, SECISBP2L, RALGDS, ATP6V0A1, GBF1, SHF, ZBTB20, VAX2, ZBTB7C, ST3GAL3, GREM2, CD226, MAPRE3, SCN3A, DPYD, DHX40, BCORL1, RFX3, SCGN, APPBP2, KRCC1, WDR17, CRMP1, DCX, ATP2B2,
RHOBTB2, ETFDH, LONP2, DLX6, SMARCE1, SNCAIP, BSDC1, ASXL3, FNDC3A, ARL15, LAMP5, VASH1, SH3BP5, DMXL2, FRYL, LIX1, DPY19L2, SNRPN, YWHAQ, KIRREL3, CEP85L, PHF21A, KLF7, SMPD1, TSPYL4,
NLGN3, STX7, LAMTOR3, TMEM150C, EFNB2, ZNF670, GPC1, B3GALT2, CLIP3, EGR2, ZNF638, TESK1, RFTN2, NLRP1, MPDZ, KAT6A, PCF11, LPGAT1, ITGB8, PGAP1, GRIK1, SPAG9, CNTRL, NEURL1, GPR153,
UBR3, FAM89B, MLC1, BRINP3, PDE7B, DLX2, GPR135, CPLANE1, PICALM, RALGAPA2, NHLH1, SHOC2, BCL11B, SORBS2, SOX1, RNPC3, ONECUT2, NSG1, SETD7, KDM6B, DNAH6, MAP4K4, KIAA2012, XPR1, NPAS3,
KCNN3, GPM6A, BMPR2, DPYSL4, DYRK1B, NSD2, ESR2, ZNF732, PDZD9, ACOX3, IL1RAPL2, PIGC, PIK3C2B, LMBR1L, ZNF704, NEFL, FAM222A, BNIP3L, MAP1B, SLC7A9, SOX9, MLLT6, AMER3, RAB11FIP3, MATCAP2,
RELN, LPIN1, ADGRL3, SYT5, PCMTD2, AFF2, PRAF2, ARID5B, FAP, TCAF1, SCRN3, ADAMTSL1, PAPPA, PTCHD4, ARL2BP, RNF182, WASHC3, HFM1, MPPED2, ZNF518B, STX12, SLITRK3, CHIC2, LHX5, DRC8,
ACTR1B, DPYSL2, ARHGEF7, PSD3, EPHB1, REEP1, TTYH1, GAS1, MAP2K5, CDH11, JPH4, ANTXR2, CAMSAP2, ZNF518A, CDH23, NR4A2, SESN3, FAM171A1, MMRN1, SARAF, RAB2A, PBX1, DSCAM, RNF24, GABRG3,
UBAP1L, GPRASP2, SLCO1B7, CAPN7, BTN2A2, BRWD1, CNIH2, ACAP3, MED13L, ZBTB26, VCAN, IL7, ENC1, KIF3A, EML6, COL2A1, LRCH2, USP47, FZD1, GABRB1, CBX4, ITFG1, SLC1A4, AGAP2, WNT7A,
CDKN1C, LYPLAL1, MTUS1, FSTL5, DCHS1, ANGPTL1, ZBTB5, L1CAM, NRCAM, FAM229B, TMEM170B, EMX2, TSC22D1, PPARGC1A, PTPN5, MSANTD3-TMEFF1, SLC4A5, NCAM1, DACT3, FAM13C, GRID1, ZNF853, APBA1, NXPH1, AKR1C2,
KCNK3, PJA2, CDH18, SCCPDH, NKAIN3, TRAK1, TGFB2, NPTXR, HSPA1A, MAPK8, NCOA2, CCDC28B, LCOR, ZNF362, STMN2, SLIT1, GPSM1, TTBK2, PLCH2, GSK3B, LEMD1, SOX11, CUBN, PRKN, H1-10,
MVB12B, SCAMP5, FNDC5, MACIR, SMAD9, SARM1, SEMA6D, NRG1, PSD, TAS2R4, MAFB, LRRC37A2, NUAK1, MEGF9, ANKRD12, EPB41L5, SGSM2, SLC44A5, CHD9, SCAPER, MAP4K5, NREP, MAGI2, CHD2, MARK1,
LIG4, SNURF, AMPH, NDST3, ANKS1B, CSMD1, GDAP1L1, PRKAR2B, AMY2A, PYGO1, KLHL1, PCLO, NEO1, ZNF428, SSBP2, FAM219A, PACRG, PRR14, WSB1, PHACTR3, CACNB1, COPG2, HMGCLL1, ZNF804A, PIAS1,
KLHL42, ADAM32, NFIA, SLC10A1, DNAJB9, KLC1, UBE3A, CCDC149, GOPC, VPS13B, MGAM, MAN1A2, TMEM263, WDR26, PDE4B, BCL9, PDE4D, MID1, CPEB2, CADM3, SOBP, HHAT, SYNJ1, XYLT1, TSHZ2,
MMUT, PTPRM, SVBP, CDC42EP4, ANKUB1, MTURN, S1PR1, CIRSR, ZNF25, CDH7, LCA5, BRAF, ZEB2, MOK, AKT3, SHANK1, OSBPL8, GPR173, CLIP2, RBM5, SPEF2, VIM, DUSP8, NDRG4, HCRT,
TLE1, DPP6, NEXMIF, ZC3H8, BACH2, PLCB1, VPS50, FAM171B, ATP6V1B1, COL22A1, LRRC4C, SUSD6, ZEB1, IQCE, GPHN, MTCL2, TSPAN7, FLRT3, KDM5A, ARRDC3, GDF11, TMEFF1, SLITRK5, MEIS3, ZMIZ1,
ZNF467, KCNJ3, UNC5C, UNC79, LYST, CCSAP, METTL6, CDH20, IL1RAPL1, KLHL32, CLMN, DUSP1, TANC2, UNC80, HGSNAT, CCDC171, DNAAF9, MBOAT2, PCDH9, FER, BCL6, CCNG2, TMEM131, ZNF451, SKIDA1,
TCIM, GNG3, SLAIN2, SYT11, SNAP91, SLC35F1, TUB, JUN, KLHDC8B, CUEDC2, LRRIQ1, KIAA1549, MAP1A, KAZN, TASOR, FSD1L, NEGR1, EFR3B, SEZ6L, PRDM2, PPP2R5B, MFAP3, ZNF804B, NAV1, KCNN1,
SCUBE3, ZCCHC12, LEF1, IFT43, SOS2, BTBD10, IDS, RIPOR1, EPS8, CFAP44, MOAP1, SCRG1, WDFY3, CFAP70, POU3F2, NR1D2, FNIP2, PDCD4, PRB2, NNT, NCALD, TXNIP, PKNOX2, DENND4A, YPEL2,
KCTD16, CCDC30, MAF, ST8SIA1, LY6G5C, NAALAD2, CFAP251, PTPRQ, PCSK2, ABLIM3, NTRK3, METRN, FSIP2, ZFYVE16, FGFR3, CDK5R1, ST8SIA2, APPL2, GTF2IRD2B, KCNC1, KCNH2, ANKRD44, ZC3H12C, SYNE2, PAPPA2,
ZBTB16, GNAS, ENOX1, TRMT9B, CHN1, TSPAN11, STRIP1, ZNF90, INSIG2, CYRIA, MYCBP2, CCDC92, PCGF5, CRADD, GDPD1, DCAF7, DMD, SPESP1, LLGL1, EBF2, WDR7, TRHDE, B4GALNT1, LIMCH1, SIAH3,
NR4A3, UBE2J1, NFKB1, PRTG, EXOC1, ABAT, NDST4, PKIA, PLEKHA6, MN1, TMEM186, CCPG1, TMEM59, PCDHGA11, ZFP90, CAMSAP1, CADPS, ZNF716, TRIM44, TICAM2, RHOBTB3, ST6GAL2, TRIM36, IGSF1, MEF2C,
FAT4, MAGI3, DNM3, LBH, FEZF2, SLAIN1, HOOK3, MEX3B, VCAM1, GPC2, ZNF462, MTHFD2L, UBL3, AKR1C1, PLCL2, NCOA6, HEY1, IMPG2, AKAP11, CERKL, RNF185, GTF2IRD2, BSN, FAM107B, WDR86,
NIPBL, CSTPP1, FILIP1, MAST1, TERF2IP, TP53INP1, MPPED1, RIMS1, TCEAL1, TRAPPC11, CDH4, SCARB2, LZTS1, TSPYL2, CTNND2, OPRM1, NLGN2, EPG5, TMEM196, ACVR2A, ROPN1L, ARMH1, PUM2, PLPPR3, INA,
ZNF609, GREB1L, RAB3C, ARHGEF11, DCTN3, SLCO5A1, CD47, ARID4A, CACNG4, AGO4, CAMK2B, KCNH1, TMEM14A, NBEA, RNF11, GAL3ST4, SPAST, LONRF2, ZMYND11, TBC1D9, GRIK3, GDAP1, PTGR3, SLCO1B1, ANKH,
FXR2, CC2D2A, CNTNAP2, PRDM16, ARMCX5-GPRASP2, GNAO1, TIMP2, CACNA1C, FGF7, GBX1, DUSP18, ZNF24, EXOC6, FNBP1L, CCSER2, DDHD2, PPFIA2, VPS28, SLC4A8, NDNF, ZC2HC1A, TMEM169, RTL5, JAM2, INTU

Gene set: PMC9196909-Table1.XLSX-UP High aSyn Neuron Vs ESC-Gene
Study: PMC9196909
